serine hydrolase activity
Caenorhabditis elegans, Gene Ontology annotations

Catalysis of the hydrolysis of a substrate by a catalytic mechanism that involves a catalytic triad consisting of a serine nucleophile that is activated by a proton relay involving an acidic residue (e.g. aspartate or glutamate) and a basic residue (usually histidine).

Identifier: GO:0017171
Parent terms: is a hydrolase activity
Child terms with annotated genes: serine-type peptidase activity (63)
Aspect: molecular function
Evidence codes: IBA biological aspect of ancestor

Genes annotated directly (1):
- K01A2.5 (AB hydrolase-1 domain-containing protein): enables, IBA

Further genes annotated to more specific terms (63):
- aex-5 (Endoprotease aex-5)
- bli-4 (Endoprotease bli-4)
- bli-5 (Kunitz-type protein bli-5)
- C26B9.5 (Serine protease K12H4.7)
- clpp-1 (ATP-dependent Clp protease proteolytic subunit 1, mitochondrial)
- ctsa-1.1 (Serine carboxypeptidase ctsa-1.1)
- ctsa-1.2 (Serine carboxypeptidase ctsa-1.2)
- ctsa-2 (Carboxypeptidase)
- ctsa-3.1 (Serine carboxypeptidase ctsa-3.1)
- ctsa-3.2 (Serine carboxypeptidase ctsa-3.2)
- ctsa-4.1 (Serine carboxypeptidase ctsa-4.1)
- ctsa-4.2 (Carboxypeptidase)
- dpf-1 (Dipeptidyl peptidase family member 1)
- dpf-2 (Dipeptidyl peptidase family member 2)
- dpf-3 (Dipeptidyl Peptidase Four (IV) family)
- dpf-4 (Peptidase S9 prolyl oligopeptidase catalytic domain-containing protein)
- dpf-5 (acylaminoacyl-peptidase)
- dpf-6 (Dipeptidyl peptidase family member 6)
- dpf-7 (Dipeptidyl Peptidase Four (IV) family)
- egl-3 (Neuroendocrine convertase 2)
- eif-2A (Eukaryotic translation initiation factor 2A)
- F19B2.7 (Lon proteolytic domain-containing protein)
- F19C7.2 (Serine protease K12H4.7)
- F19C7.4 (Serine protease K12H4.7)
- F46F5.5 (Lon proteolytic domain-containing protein)
- F56F10.1 (Putative serine protease F56F10.1)
- immp-1 (Peptidase S26 domain-containing protein)
- immp-2 (Mitochondrial inner membrane protease subunit 2;Peptidase S26 domain-containing protein)
- K12H4.7 (Putative serine protease K12H4.7)
- kpc-1 (Furin-like protease kpc-1)
- lido-17 (Lon proteolytic domain-containing protein)
- lonp-1 (Lon protease homolog, mitochondrial)
- lonp-2 (Lon protease homolog 2, peroxisomal)
- pcp-1 (Putative serine protease pcp-1)
- pcp-2 (Peptidase S28)
- pcp-3 (Peptidase S28)
- pcp-4 (Prolyl Carboxy Peptidase like)
- pcp-5 (Prolyl carboxy peptidase like protein 5)
- R13H4.6 (Lon proteolytic domain-containing protein)
- rom-1 (Rhomboid-related protein 1)
- rom-2 (Inactive rhomboid-related protein 2)
- rom-3 (Peptidase S54 rhomboid domain-containing protein)
- rom-4 (Peptidase S54 rhomboid domain-containing protein;Rhomboid-like protein)
- rom-5 (rhomboid protease)
- sec-11 (Signal peptidase complex catalytic subunit SEC11)
- svh-1 (Serine protease svh-1)
- T23G4.2 (Lon proteolytic domain-containing protein)
- tpp-2 (Tripeptidyl-peptidase 2)
- try-1 (Peptidase S1 domain-containing protein)
- try-10 (Peptidase S1 domain-containing protein)
- try-12 (Peptidase S1 domain-containing protein)
- try-14 (Peptidase S1 domain-containing protein)
- try-15 (Peptidase S1 domain-containing protein)
- try-3 (Peptidase S1 domain-containing protein)
- try-4 (Peptidase S1 domain-containing protein)
- try-5 (Trypsin-like protease try-5)
- try-6 (Peptidase S1 domain-containing protein)
- try-7 (Peptidase S1 domain-containing protein)
- try-8 (Peptidase S1 domain-containing protein)
- try-9 (Peptidase S1 domain-containing protein)
- Y16B4A.2 (Carboxypeptidase)
- Y32F6A.5 (Retinoid-inducible serine carboxypeptidase)
- ZK930.6 (Lon proteolytic domain-containing protein)
